Gene list: HoxA2
Species: Homo sapiens
Database: Harmonizome dataset MotifMap Predicted Transcription Factor Targets
Description: homeobox A2. In vertebrates, the genes encoding the class of transcription factors called homeobox genes are found in clusters named A, B, C, and D on four separate chromosomes. Expression of these proteins is spatially and temporally regulated during embryonic development. This gene is part of the A cluster on chromosome 7 and encodes a DNA-binding transcription factor which may regulate gene expression, morphogenesis, and differentiation. The encoded protein may be involved in the placement of hindbrain segments in the proper location along the anterior-posterior axis during development. [provided by RefSeq, Jul 2008] (NCBI Entrez Gene Database, 3199)
Set type: transcription factor
Association: target gene-transcription factor associations predicted using known transcription factor binding site motifs
Measurement: association by computational motif search

Genes (6):
- FEZF1 (FEZ family zinc finger 1)
- FRMD6-AS2 (FRMD6 antisense RNA 2)
- GRID2 (glutamate ionotropic receptor delta type subunit 2)
- NAV2 (neuron navigator 2)
- NNMT (nicotinamide N-methyltransferase)
- TCF4 (transcription factor 4)
